Organism: Homo sapiens
Source: GenCC gene-disease validity submissions

Genes (1):
- HBB (hemoglobin subunit beta): supportive (autosomal recessive, Orphanet) PMID:34567471

Disease: sickle cell-beta plus-thalassemia
Identifier: MONDO:0979287
